Phenotype: abnormal motile primary cilium morphology
Species: Mus musculus
Database: Mouse Genome Informatics, Mammalian Phenotype annotations of single-gene genotypes
Description: any structural anomaly of the cilia of the embryo found on the cells of the embryonic node, which generate flow of extraembryonic fluid surrounding the node in a distinct twirling motion that directs fluid flow asymmetrically across the cellular surface to affect asymmetric body plan organization
Identifier: MP:0004131
Synonyms: abnormal embryonic cilia morphology; abnormal embryonic ciliary morphology; abnormal motile primary cilia morphology; abnormal nodal cilium morphology
Parent terms: is a abnormal primitive node morphology; is a abnormal primary cilium morphology; is a abnormal motile cilium morphology
Child terms with annotated genes: absent embryonic cilia (24); decreased embryonic cilium length (12); abnormal embryonic cilium location or orientation (4); decreased embryonic cilium number (6)

Genes whose perturbation gives this phenotype (17):
- Tbx6 (T-box 6): Tbx6<tm1Pa>/Tbx6<tm2Pa> PMID:18575602
- Zic3 (zinc finger protein of the cerebellum 3): Zic3<tm1Bca>/Y PMID:23303524
- Dync2li1 (dynein cytoplasmic 2 light intermediate chain 1): Dync2li1<tm1Aar>/Dync2li1<tm1Aar> PMID:15371312
- Dync2h1 (dynein cytoplasmic 2 heavy chain 1): Dync2h1<pol>/Dync2h1<pol>
- Dnah11 (dynein, axonemal, heavy chain 11): Dnah11<iv>/Dnah11<iv> PMID:10549278
- gpg1: gpg1/gpg1 PMID:19235720
- Mks1 (MKS transition zone complex subunit 1): Mks1<krc>/Mks1<krc> PMID:19776033
- gpg3: gpg3/gpg3 PMID:19235720
- Rfx3 (regulatory factor X, 3 (influences HLA class II expression)): Rfx3<tm1.1Wrth>/Rfx3<tm1.1Wrth> PMID:15121860; Rfx3<tm2.1Wrth>/Rfx3<tm2.1Wrth> PMID:15121860
- Ccdc40 (coiled-coil domain containing 40): Ccdc40<lnks>/Ccdc40<lnks> PMID:21131974
- Noto (notochord homeobox): Noto<tm1Gos>/Noto<tm1Gos> PMID:22357932; Noto<tm2.1(Foxj1)Gos>/Noto<tm2.1(Foxj1)Gos> PMID:22357932
- Ift56 (intraflagellar transport 56): Ift56<hop>/Ift56<hop> PMID:25340710
- Cimap3 (ciliary microtubule associated protein 3): Cimap3<tm1.1Heli>/Cimap3<+> PMID:20643351
- Atmin (ATM interactor): Atmin<gpg6>/Atmin<gpg6> PMID:19235720
- Ift172 (intraflagellar transport 172): Ift172<avc1>/Ift172<avc1> PMID:21653639; Ift172<avc1>/Ift172<wim> PMID:21653639
- Clxn (calaxin): Clxn<tm1.1Osb>/Clxn<tm1.1Osb> PMID:31240264
- Ift122 (intraflagellar transport 122): Ift122<sopb>/Ift122<sopb> PMID:21209331

Further genes annotated to more specific terms (29):
2700049A03Rik B9d1 Bicc1 C2cd3 Cc2d2a Cep20 Cpap Dll1 Dnaaf2 Dynll1 Foxj1 Ift38 Ift46 Ift54 Ift57 Ift88 Intu Invs Kif3a Kif3b Lztfl1 Mbd4 Pibf1 Ppp1r35 Tctn1
Tctn2 Tmem67 Ttbk2 Wdr35
